Transcription factor: Tp63
Species: Mus musculus
Database: TFLink, small-scale evidence

Targets (14):
- Ptk2 (PTK2 protein tyrosine kinase 2): chromatin immunoprecipitation assay, inferred by curator [GTRD, TRRUST]; PMID 24742605, 29087512, 27924024
- Smarcd3 (SWI/SNF related BAF chromatin remodeling complex subunit D3): chromatin immunoprecipitation assay, inferred by curator [GTRD, TRRUST]; PMID 15988020, 29087512, 27924024
- Ssrp1 (structure specific recognition protein 1): inferred by curator [TRED]; PMID 17202159
- Nectin1 (nectin cell adhesion molecule 1): chromatin immunoprecipitation assay, inferred by curator [GTRD, TRRUST]; PMID 29087512, 27924024, 25387952
- Cdkn1a (cyclin dependent kinase inhibitor 1A): chromatin immunoprecipitation assay, inferred by curator [GTRD, TRRUST]; PMID 21480565, 29087512, 27924024
- Ddit4 (DNA-damage-inducible transcript 4): chromatin immunoprecipitation assay, inferred by curator [GTRD, TRED]; PMID 27924024, 17202159
- Evpl (envoplakin): chromatin immunoprecipitation assay, inferred by curator [GTRD, TRRUST]; PMID 15988020, 29087512, 27924024
- Irf6 (interferon regulatory factor 6): chromatin immunoprecipitation assay, inferred by curator [GTRD, TRRUST]; PMID 22113860, 29087512, 27924024
- Hnrnpab (heterogeneous nuclear ribonucleoprotein A/B): chromatin immunoprecipitation assay, inferred by curator [GTRD, TRED]; PMID 27924024, 17202159
- Smarca4 (SWI/SNF related, matrix associated, actin dependent regulator of chromatin, subfamily a, member 4): chromatin immunoprecipitation assay, inferred by curator [GTRD, TRRUST]; PMID 27924024, 29087512, 24346698
- Vegfa (vascular endothelial growth factor A): chromatin immunoprecipitation assay, inferred by curator [GTRD, TRRUST]; PMID 29087512, 11971180, 27924024
- Cdkn2a (cyclin dependent kinase inhibitor 2A): inferred by curator [TRED]; PMID 17202159
- Satb1 (special AT-rich sequence binding protein 1): chromatin immunoprecipitation assay, inferred by curator [GTRD, TRRUST]; PMID 21930775, 29087512, 27924024
- Krt14 (keratin 14): chromatin immunoprecipitation assay, inferred by curator [GTRD, TRRUST]; PMID 29087512, 27924024, 16601749
